Organism: Candida tropicalis MYA-3404
Source: Gene Ontology annotations
Aspect: molecular function
Evidence codes: IEA electronic annotation

Genes annotated directly (1):
- ARO7: enables, IEA

GO term: chorismate mutase activity
Catalysis of the reaction: chorismate = prephenate.
Identifier: GO:0004106
Parent terms: is a intramolecular transferase activity
